Main olfactory bulb, inner plexiform layer
Mus musculus (genes given as human orthologs), Harmonizome dataset Allen Brain Atlas Adult Mouse Brain Tissue Gene Expression Profiles

Set type: tissue
Association: gene-tissue associations by differential expression of gene across tissues
Measurement: gene expression by in situ hybridization

High expression (1135):
HYCC1, PRSS36, PCDH10, CLN6, OPHN1, KIAA0513, SP8, TMCO6, FOSB, ATXN1, PALM3, AMPD2, SLC16A8, NOCT, LGR6, BSDC1, OTUD6A, PURB, PACSIN2, CASK, LAMA3, PLEKHO1, ST6GALNAC3, SEC24C, PROK2,
PHF2, CACNA1D, PLEKHA2, CNRIP1, HOMER2, PPIC, PCDHB15, TLCD3B, GCNT1, SCN10A, SASH1, ZNRF1, FRZB, FGF8, CACNG7, HEY2, ZNF143, FAM20C, SYT10, SALL3, OTOP2, EVI5, CNIH4, ANKRD45, CARNMT1,
ITGA6, CDHR1, FAM171B, ARHGEF11, PPFIBP1, CCDC134, GRIP2, PLEKHA5, HDAC4, GNAI3, HCN4, ADCY8, FAM184A, TXLNB, XPNPEP1, PBX3, AKAP13, COL24A1, CCDC88A, GRIK5, ITGAV, GRIP1, GSE1, CTBP2, MED26,
DMRTC2, CAND2, CCDC33, LRRC55, PCBP3, ABL2, TMEM35A, SCYL2, SNX7, PACSIN3, ZNF12, CDKN1A, URM1, MTOR, CCR3, ASIC1, FSTL5, MPP2, LRCH2, BRF1, KCNB2, ZBTB38, ALX3, SALL1, NCOR2,
MAP3K1, LGR5, TRPM5, MGME1, CSDC2, NMB, TBX6, DDX17, EOMES, KANK3, NRIP3, PPM1J, TMA7, NPFFR2, GRB2, ZSWIM9, INPP5J, APOLD1, KCTD12, ADRA1A, VAMP7, RTBDN, CDK11A, LRP8, ZDHHC18,
UBA7, PURG, SACK1B, TJP1, MAP6D1, TAB1, PLP2, KDM5B, HEYL, SEMA6A, INSYN2A, CBY1, RAMP2, GARIN2, PITPNM3, GALNTL6, PENK, IQCC, ANKRD34C, C11orf96, TXNRD3, IST1, PPM1E, RGR, DISP3,
FYB1, JAM2, FILIP1L, APC, ZNF688, PNISR, RAP1GAP2, PTPN9, SEMA3C, LRRC2, PPT2, NPR1, KIRREL3, SSB, KDM6B, RAP1B, OGFOD2, PRRC2C, NAV1, CDIN1, EIF2AK4, PLEKHA1, FAF2, CD2, PTEN,
HDDC3, MXD3, TSPAN15, KIF2A, TMEM106B, SP3, IFT140, PPP3CC, DLX2, MIDN, KLF12, CDHR5, RASA1, SCGN, DEPTOR, KIF2B, CXorf66, CDCP1, STOX2, METTL2A, CCL11, IGLON5, FFAR4, HMGN1, CPNE8,
GJD2, ANKDD1B, NRROS, ADAMTS19, ADAMTS5, RALGAPA2, RASA2, PLPPR5, LANCL3, GID4, PRSS23, ADIPOQ, FLVCR2, CLDN5, FURIN, GPSM1, SLC12A6, TXNL4B, DCLK2, TMEM52B, NFATC1, SYNPR, PAPOLG, SEC14L1, SOX4,
CAPN6, SIM2, FYN, DNMT1, ABCD3, FGF12, CACNG5, KIFC3, TSHZ1, DYRK1B, MEIS2, LUC7L3, ZEB2, SYK, IQSEC3, PTPRO, NTN4, GALNT4, NDNF, CDC42SE2, USP6NL, MBD2, RHOBTB3, CPA6, CTDSPL,
HOXD12, DLL1, DBX2, SRRM4, HMGXB4, GAREM1, CDK12, ZMIZ2, HNRNPH1, PCDHGA11, CIMAP1C, FKBP15, TBC1D22B, IRF4, BNIP5, DSCAML1, IPO13, GRIA2, HOXC12, OR10P1, RSBN1, IGSF3, TSACC, GNG4, BCL6B,
SERPINI1, RASA3, CRHR1, FOS, TM6SF1, SLC9A9, SH3BP4, SORCS3, EML5, KCNH3, TNRC18, FAM135A, BCLAF3, MEX3D, CLIC1, UBAC1, NET1, CPNE4, TNFAIP8, GRIK3, TH, TNPO1, CLDN7, METAP1D, CSGALNACT1,
CHMP2B, ABR, CACNA1H, BACE2, LNPEP, PSMB11, SOST, TRDN, OR11A1, FOXF2, RAD17, PCDHGA9, OSBP, DENND5B, AMELY, TET1, KIF26B, KCNF1, BRCC3, HBP1, SEMA6C, RAB5B, OMP, GAPT, GRIA4,
VAMP2, HHEX, PCDHB8, NHERF4, TBX21, CIC, HDAC5, RYR2, TMEM266, PSME4, PLA2G5, MAMDC2, PIWIL2, DGKE, DLGAP4, HSD17B14, DCX, CXXC1, ZC3H4, SCAMP2, PHF6, DNAL4, RHBDL3, DUSP14, EEPD1,
APOL6, EPC1, RCVRN, NUP153, B4GALNT2, KLHL30, SLC12A9, TMEM243, MITF, PRCC, TXNDC16, AMIGO1, CSNK1A1, MAPKAPK3, AJAP1, MAGEA10, SLX9, C8A, DFFB, SMARCE1, TAFA3, SLC27A1, KLC1, EPGN, DUSP9,
ASIC4, PTGR1, KDM6A, VSIG4, CELF2, RASA4, TNXB, INHBA, PPP1R16B, TBX2, UBR3, PSORS1C2, SP2, DACT1, MON1B, PHLDA2, SERINC5, ISLR, ING4, FGD1, NPY, FAT3, ANKRD52, FOXN4, PUM2,
ART1, H2BC4, SDR42E1, TP53INP2, KCNAB3, TEX46, PRIM1, GRIA3, PYGO1, AKAP8L, RAB11FIP4, NUP107, NIPBL, SEBOX, KCNJ3, TARDBP, CCN2, CNPY1, CACNB3, CAMK1, PDE4DIP, TMEM139, CLK4, ROBO2, SNX24,
UBP1, SYT6, RSPO3, SLC2A12, UTP18, DECR1, BICRA, ZNF146, SCUBE1, PLEKHM3, ZKSCAN3, GMEB2, ACR, PALM, ZNF775, RASL11B, TCP11L2, CDKN1B, TASOR, NHERF1, XRCC1, TUBGCP4, XRCC3, CIRBP, GDPD4,
ZFP91, PAX2, CORO1B, OR10W1, STK38L, TLN1, NUDT16, CMIP, NEUROD2, PDE1C, STXBP6, UBALD1, AFG2A, ADGRF4, GP9, TOP1, ADGRG1, RAPGEF3, GREM1, MKNK2, ZNF516, CCNL1, RNF24, RAPGEFL1, NRARP,
FRS2, IRF2BPL, TP53BP2, DNAJC11, TMEM120A, C2CD5, REV1, AGBL5, MNT, KMT2C, YES1, CYTH1, MCPH1, CIZ1, PCDH20, LY6G6C, LUC7L2, TRH, ZNF512B, WNK4, MTMR1, PAX6, RPS6KB2, SNAPC4, SIPA1L1,
CNTNAP3, ITFG2, ZBTB7C, INSM2, HDAC9, SORCS2, C1orf159, H2AC25, PIK3R1, PCDHGA10, LIX1, FOXJ2, CMKLR1, SHB, LHFPL6, NUP93, LMCD1, RAI2, GDF6, CXCL3, PKN2, PPP1R3C, ZNF664, EVX1, DLG2,
STK40, TEX38, PID1, NOC2L, ATP8B2, TMEM168, ZNF598, GAPDH, LRRC1, PATL1, TSSK4, KCNA4, PLA2G2D, XPO5, MYBL2, DOCK10, GLG1, BEAN1, CHML, INSYN1, SLCO1B3, SLC30A2, CHST11, CDC42SE1, GLI3,
CD300A, ANAPC1, CTDSP1, MORC2, ZFC3H1, GARIN5B, PCDHA10, KCTD21, C8orf74, TTPAL, MAGED1, B9D2, SBF2, STRBP, AGTRAP, A4GNT, SLC6A17, ZSCAN12, ZNF236, HOXC13, PLA2G2E, ANO6, PRMT2IP, LOC728763, SLCO5A1,
LYSMD4, NAT14, ZDHHC11, TRIM24, PRP4K, NOS2, DCHS1, PADI3, CNTROB, FKRP, EYA3, HIRA, CASP2, KY, MLST8, FBN2, SEC14L2, MBD6, NCOR1, ZNF711, RSPH6A, RTL6, SS18, HCAR2, RBM20,
ALG8, PAN3, JUP, DNAH11, KLF3, MST1R, CEP57L1, CD37, ROBO4, C1QTNF12, RAB20, NRSN1, KCNK18, TRMT9B, GP1BA, CCR4, PM20D1, MFSD11, CHST4, SHLD1, ACTL7A, AZIN1, ZNF276, NAV2, OR4D6,
PRIMPOL, STK38, CDK13, PLCG1, ACVR1, ZDHHC13, LMNB2, INCENP, SON, C17orf58, ZNF518B, TAF15, DAXX, PCF11, MMP25, YPEL2, SOS2, LHFPL3, ARF5, SNAI1, SARM1, DNMT3A, MAGI2, RHPN2, MANSC4,
CNOT9, C1QTNF4, ACTL6A, GAD1, C1orf198, HIVEP2, CDC42EP3, PROKR2, PIANP, TICAM2, YPEL4, PCDHA7, PCGF2, BMF, DRAP1, USP46, TENT4B, CALHM6, TKT, PPP1R10, PLXNA3, NCF2, CHSY1, EID2B, NR4A1,
PLSCR4, BPTF, NCOA2, HTRA3, IMPDH1, FMN2, ERVFRD-1, PTGS2, SOX30, PICK1, HOXA10, ABCA1, PATJ, CES5A, CLCN1, INTS6, ZNF583, PTN, OR1L8, ANKRD23, ATP11C, DPF1, TEX2, POLD3, PMM2,
IBTK, CBLL1, CTBS, ADGRB1, HMBOX1, RPTOR, ZFP36L2, CHST15, WIZ, PCIF1, NFXL1, ZNF322, DNAH8, TRA2A, RMP64, MED13, ZBTB40, CLCN3, CDH20, TMEM40, KLHL20, SLC30A10, GUSB, ZBTB45, DOLPP1,
ANKFN1, PRRG2, KLHL7, GABRB3, LETM2, FOXS1, CHRNG, MACROH2A2, FUT2, PEX11A, SESTD1, MBOAT2, ACVR2B, EIF4A2, OSBPL3, SERTAD4, WLS, PEX26, LOC646862, ARHGEF17, ZBTB12, DHX40, CNNM4, BATF2, LY86,
ASXL3, MANBAL, ZNF827, PCED1A, MED23, SLC35G6, CNN3, TRIM33, CEP120, LRP4, QTGAL, HES5, EHD2, CALU, SH3RF1, OSR2, TIMM29, AGO3, TRIM26, POGK, VPS37D, HOXD1, ANO4, KLHL31, DLGAP2,
ZCCHC8, APOOL, SPMIP10, CELSR3, SERTAD3, CITED2, RAB37, GLCE, XYLB, ZNF292, KDM5C, TOB2, MSL2, RASSF8, NXPE4, PPFIA1, CHERP, USP31, TIMP2, SNTG2, NAB1, NALF1, WDR19, AIG1, DLX6,
STX6, REV3L, EMP2, HSPA12B, MAML3, SLC25A19, PTGES, ZNF3, NPHP1, WNT3, RB1, SFI1, GCM2, ZNF469, ZNF780B, GTF2IRD1, WDFY1, GFY, ABHD13, JPH2, LCA5, KCND1, GRXCR2, PRKCA, RAB33B,
ERC2, SYBU, ZFR, CCAR1, UBE2E3, ZC3H12B, GSAP, AGAP2, TRIM31, TREM2, NXNL2, TTYH3, NELL1, SRCAP, POLR3D, NLRP9, KCNJ4, PRUNE2, GYPC, FN1, SEMA3G, CEP20, AP3S1, ZMYM4, ACKR2,
SLC9A5, SLC1A3, CPLX3, FAM131B, GLDC, PELP1, CALB2, NTN3, RNF216, MMD2, SWSAP1, OR6F1, B3GALT1, CAVIN3, KIF17, SV2A, GDF1, RRH, TMEM131L, TCOF1, CCSAP, PCDHGA1, STXBP3, MAN2A2, SMARCAD1,
RELN, RAB3GAP2, LTBR, CASP3, RNF223, INPPL1, CCDC171, KDM5D, HTRA1, ELL3, PLA2G3, COMMD7, DHX32, RBM7, MAPK3, RUFY1, TSC2, FMOD, PLCB2, GLIPR1L2, FDXACB1, HEG1, C16orf46, APOC2, LGR4,
ABCC1, SRGAP3, ISX, CRKL, CXADR, TMEM132D, WNT5A, REM2, E2F7, UNK, KNG1, ZDHHC23, TIPE2, PABPC5, FBLN2, KHDRBS1, CABIN1, CNTF, SAXO2, NOTCH2, HACD2, CEP89, WDR20, SEMA3A, CYCS,
SMG5, TIE1, BRD2, CDC73, PRDM14, JAK2, SPEM2, PRDM10, MAPKBP1, MAP7D1, GPR18, VIRMA, SLC4A4, LDB1, HYCC2, TMEM169, PI16, NAB2, RAB3B, VGLL3, SLC25A21, PRDM16, ZCCHC3, MMS19, GDNF,
CARMIL1, KALRN, CNOT3, TIMM44, PTPRZ1, FNDC7, SQOR, EHMT1, SHC2, RYBP, ARHGAP31, DYRK1A, BTG1, ARRB1, PSCA, PPARGC1B, FCRLA, ANKS4B, MBNL3, POLR3B, CEBPE, ZNF385A, CCNT2, HNRNPLL, DOT1L,
SHANK2, CDCA8, ZNF275, IFIT2, ODAM, TMOD3, SEMA3D, HOXC8, UBAP2, PPDPF, LCAT, AIP, HNRNPL, CHD1, DDX6, ZKSCAN5, TRIL, ZNF287, LATS1, HELB, CLTRN, VIPR2, TXN2, PCDHGA8, KITLG,
CYB5D2, ARHGEF6, MYF6, OXSM, ZC2HC1A, GPR61, MYORG, RNF146, RASD2, RNF181, SMOC1, FASTKD3, PLA2G4B, PROP1, DTWD2, TMC8, DKK4, KCNB1, SEMA3F, FZD3, MPHOSPH9, VAV2, PHKA1, CLPS, RAI14,
GTF2E2, DERL3, C4orf46, NAT10, C16orf95, CIT, KNOP1, TIAM1, PKP4, PDE5A, UBE2D1, ATP2B1, RAB19, CDH4, ZNF445, DLGAP1, SLC22A25, PSIP1, SSC5D, SLC23A3, PLEKHA4, LDHC, BCL6, XAB2, TCERG1L,
UBE2D3, CAMSAP2, CNDP2, C1QC, BARD1, CGGBP1, DENND2B, NAIF1, SPIDR, TMEM109, SELENOP, PRSS46P, HYLS1, PIM1, FABP12, CDH12, KAT7, RAC2, SLC22A3, PIK3R3, GNAI1, SMC3, TMED6, PEX5, KIF24,
FOXF1, GABRA5, LNX1, AKR1C3, SSH2, FAM193A, RPP25L, CHRM4, UHRF2, CYP2J2, VPS9D1, C5orf34, RGSL1, FXYD3, PCLAF, SRARP, SKIC3, PRSS57, H2BC17, DNM3, SPATA31G1, SLC25A40, THSD7B, WASF2, ITPRIPL2,
TMEM100, MRPS5, MORN4, ZNF202, MRPS18C, TBX3, RBMX, SPATA13, ARID3B, SLC6A4, BHLHE40, H1-0, MAP3K10, AMZ1, PRKG1, GTPBP1, RPA3, CASC3, ETFDH, SETD2, PTP4A1, SELP, ACAP1, CAPN3, SLC31A2,
PTBP1, MPEG1, NTRK2, PLCXD2, KDM3A, HELZ, AHRR, SUZ12, TSPAN4, SYT9

Low expression (467):
WNT9A, LMTK3, CHRNA1, PRPF4, GMPPA, LDAH, MRPL35, PRKAG2, STAT5A, RNASE11, HMX3, KIFC2, TELO2, EPHB4, UBFD1, ADAMTS3, TERF2IP, TRAPPC12, CUTC, MCAM, CYB5A, ELK1, MAPK9, NPAS1, PLSCR3,
MKLN1, RRAGB, TIMM8B, GPRIN3, CYS1, SPOCK1, AURKA, CABYR, MEGF8, AKR1E2, OLA1, WIPF2, RPH3A, PGLYRP1, ACTR3, MARCHF5, DAB2IP, DCST1, MPHOSPH6, MIB2, EIF3G, PTPRCAP, VCAM1, BST1, KLHL26,
FGF19, TNFAIP3, DOP1B, ETFA, B4GALT3, BIVM, SYCP3, CNIH1, TRIM3, HSPB8, BCAM, FDX1, CER1, ACSL1, QNG1, KISS1R, LGALS1, PSTPIP2, DAD1, HSPBP1, CEACAM1, TRIM32, PPWD1, DYNC1LI2, AGRN,
HSPD1, CHRNA4, GTF2H4, HPCA, NRF1, TPRG1L, CR1L, MPC1, SPACA7, PAFAH1B1, EPHB2, TAPT1, NPDC1, SIX3, RAMP3, WWOX, APBB1IP, ENGASE, CDC16, SSBP3, FADS3, HGSNAT, AKR7A2, NRL, MFAP5,
DDX52, MANBA, IL12A, RPS6, ECEL1, FRMD5, CCDC136, SST, SATB1, ARRDC3, SHCBP1L, SGK1, ATPSCKMT, CHCHD4, THPO, NMNAT2, LOC100129361, FANCI, HDLBP, CYB5R1, POLG2, HTR1B, B4GALT6, NINJ1, MFSD1,
SLC6A18, AKIRIN1, P4HTM, FBXL18, COX7A2L, HMOX2, GABBR2, PROX1, PCDHA2, GMFB, CHID1, HDAC8, USP33, SLC71A1, FAM3B, NDUFV2, TMPRSS15, FAM135B, KLC2, TEKT4, FECH, ROCK2, PRXL2B, OPRK1, OGFOD1,
DIP2A, PALS1, ENDOD1, NLRC4, RGN, EPHA8, RAB6B, KCNJ13, PTPN18, MYADM, TOR1AIP2, SLC6A15, CTTN, COG7, CMTM4, KAZN, ST8SIA3, CHD2, TATDN3, GNPNAT1, RPL26, CDH7, SMPDL3B, CEP162, VPS41,
STK17B, LYPD6, AGA, STOML2, FZR1, EML1, SUMO1, MRPL37, ABHD14B, G3BP2, RPS10, OTX2, ACY1, ADNP2, GSK3B, TMEFF1, C4orf50, DHRS1, OR5A1, CHP1, UCP1, PSMB1, RNF130, ASL, BMAL1,
USH2A, IL10RA, ARAP1, FGF9, SIN3B, INTS3, DDT, CEP57, DDX19B, RPN1, SLC4A3, DYNLRB1, GRM3, CRACR2A, SFN, PDLIM1, EPHA1, CAB39L, ABCA3, NDUFB8, NAE1, MBLAC2, SUPT3H, MAP4K2, STMN4,
FGF2, PGM2L1, GUK1, ZNF565, E2F3, ADAM23, CPT1C, MRPL20, GTF2B, TCF25, E2F6, LIMK1, ITFG1, FLOT2, VAPB, ALS2, ALDH18A1, SMARCA2, ELOVL7, PSMA6, NCAPH2, TSPAN6, EDF1, CHLSN, EPHB6,
PON3, C14orf39, ATP9B, SLC17A4, NEFL, NSG1, TSEN15, LY6G5B, GOSR1, UGT3A1, RP9, IWS1, RPL10, CUL4A, SRP54, SYT2, DNAJC25, ZNF18, TAGLN3, NDUFB2, EFNA1, KPNA3, ACKR3, MAEA, CLDN23,
DYNLT5, SEC61G, HSPB7, PDCL3, UIMC1, MPP1, ATP5IF1, TMX2, RNH1, PALMD, NIT2, RBM14, MAP3K5, PQBP1, ASPG, ME1, VDAC3, MOB3A, SPINT2, CD99L2, SLC24A1, KCTD10, IL20RB, CCDC39, TRABD,
SLC25A33, HERC2, SSR1, RTP4, PKIB, CABP7, CAPRIN1, APMAP, OVCH2, NDUFS4, SGTB, CDC5L, OXT, OTP, PBLD, POGLUT1, SLC35H1, ACAD9, TPPP3, KIF22, GAL3ST3, SPAG5, CFAP20, IGFALS, USP9X,
NCOA7, GRK5, DENND6A, GALNT9, KLRG1, MFSD6, SMPD1, ANLN, ADGRG7, ACSL3, HECW1, STIM1, KREMEN2, SLIT2, HSPH1, OPRL1, SUCLA2, ACTRT3, LEPROTL1, BIRC2, ZNF354B, NDUFA2, CHIT1, LPCAT3, DONSON,
TM2D3, DRC2, RBMS3, NCALD, LRP1, AFP, PTTG1, VPS13C, EMC2, LTN1, BLOC1S6, SEMA4F, DTNB, COL19A1, HGH1, MSMO1, RAB24, HIGD1B, TESMIN, CERS3, B3GNT1, PCDHA12, CEP250, VTI1B, DNAJA3,
ADAM7, ACOT13, DVL1, NDUFS8, PDILT, WSB2, PDK3, MBNL1, MPST, COMMD8, CCDC25, CAMSAP1, NOL12, PHYHIP, UBXN10, PUM3, ADAM15, CRNKL1, AFF3, ALG6, OR4B1, BEND6, PDHA1, MRPS34, EIF4G3,
CNR1, DMAC2L, RALBP1, SOSTDC1, YJU2, SLC30A7, RPL6, IER3, TMEM72, RUNX1, BAX, STAU2, BLOC1S5, CGRRF1, ACTR10, TMC6, DUT, SPRYD3, PGLYRP3, SKP1, IDH3G, TBATA, RGS2, INO80D, NR1H4,
ENTR1, TAGLN2, EIF2B1, HAX1, FLNB, POT1, TSLIG3C, TFPT, NUDCD3, TDRP, PSMD4, SRI, RPS24, MEGF11, GGN, TMEM67, SH2D5, AP3M1, MAPK8IP1, BPIFB2, GNG2, ADGRL2, CHL1, ZNF524, YWHAB,
MAP3K12, MIA, MMAA, ARHGAP5, GNG13, APOBR, NPAS3, SCNN1G, DBT, UBQLN1, DPH1, RANBP1, LY6G6D, GPR22, SLC39A11, EIF3I, LRRC47
